Organism: Homo sapiens
Source: miEAA, TransmiR Transcription factors precursor

microRNAs (1):
- hsa-mir-210

microRNA set: VHL
